Organism: Mus musculus
Source: miEAA, miRPathDB GO Biological process mature

microRNAs (1):
- mmu-miR-16-5p

microRNA set: establishment of cell polarity
